H3K79me2_myocyte_mm9_1 (part 2 of 2)
Mus musculus (genes given as human orthologs), Harmonizome dataset ENCODE Histone Modification Site Profiles

Set type: histone modification site profile
Association: gene-histone modification site profile associations by modification of histone near gene in cell line
Measurement: histone DNA-binding by ChIP-seq

Genes, continued:
NDUFB11 NDUFB2 NDUFB3 NDUFB5 NDUFB6 NDUFB7 NDUFB8 NDUFB9 NDUFC2 NDUFS1 NDUFS2 NDUFS3 NDUFS4 NDUFS5 NDUFS7 NDUFV1 NDUFV2 NECAP2 NECTIN3 NEDD4 NEDD8 NEK1 NEK9 NELFA NELFB
NELFCD NEMF NEO1 NF1 NF2 NFAT5 NFIC NFKBIL1 NFKBIZ NFRKB NFU1 NFXL1 NGRN NHLRC2 NHLRC3 NHP2 NHSL3 NIBAN2 NIF3L1 NIFK NIP7 NIPA2 NIPSNAP2 NISCH NIT1
NKAPD1 NKIRAS1 NKTR NLE1 NMD3 NME1 NME2 NME7 NMNAT1 NMT1 NMT2 NNAT NOA1 NOAZFP NOB1 NOC3L NOC4L NOL10 NOL11 NOL12 NOL7 NOL8 NOL9 NOLC1 NOM1
NONO NOP10 NOP14 NOP16 NOP2 NOP53 NOP56 NOP9 NOPCHAP1 NOSIP NPAT NPLOC4 NPM1 NPRL3 NR1D1 NR1D2 NR2C1 NR3C1 NR6A1 NRAS NRBP1 NRDC NRP1 NSA2 NSD2
NSD3 NSDHL NSFL1C NSL1 NSMCE2 NSMCE3 NSRP1 NSUN2 NSUN6 NT5DC3 NTMT1 NUCKS1 NUCLEOLIN NUDC NUDCD2 NUDT2 NUDT21 NUDT4 NUDT5 NUF2 NUFIP1 NUFIP2 NUMA1 NUP107 NUP133
NUP155 NUP188 NUP205 NUP214 NUP35 NUP37 NUP43 NUP58 NUP62 NUP85 NUP88 NUPR1 NUSAP1 NUTF2 NVL NXF1 NXN NXT1 OAT OAZ1 OBI1 OCIAD1 ODAD3 ODC1 ODF2L
ODR4 OGFOD1 OGFR OGN OGT OIP5 OLA1 OLFML2B OPA1 OPA3 ORC1 ORC2 ORC3 ORC4 ORC5 ORC6 ORMDL2 ORMDL3 OSBPL11 OSBPL2 OSBPL8 OSER1 OSGEP OSGIN1 OSGIN2
OSMR OST4 OSTC OTUB1 OTUD5 OTUD6B OVCA2 OXA1L OXCT1 OXLD1 OXNAD1 OXSR1 P3H4 P4HB PA2G4 PABPC4 PABPN1 PACS2 PACSIN2 PAF1 PAFAH1B2 PAIP2 PAK1IP1 PALB2 PALLD
PALM2AKAP2 PALS1 PAM16 PAN3 PANK2 PANK4 PAPOLG PAPSS1 PAQR3 PARG PARL PARP6 PARPBP PARVA PARVB PATL1 PAXIP1 PBRM1 PBX1 PBXIP1 PCBP1 PCBP4 PCDH1 PCDHGC4 PCDHGC5
PCED1A PCF11 PCID2 PCIF1 PCK2 PCLAF PCMT1 PCMTD1 PCNA PCNT PCOLCE PCSK7 PCYOX1 PCYT2 PDAP1 PDCD11 PDCD5 PDCD6 PDCD7 PDCL PDCL3 PDE12 PDE6D PDE7A PDGFB
PDGFC PDGFRB PDHB PDHX PDIA3 PDIA4 PDIA6 PDLIM4 PDLIM5 PDLIM7 PDP2 PDPN PDRG1 PDS5A PDSS1 PDXDC1 PDZD11 PDZRN3 PEA15 PEAK1 PEBP1 PEDS1 PEF1 PELI1 PELP1
PEPD PES1 PET100 PET117 PEX13 PEX14 PEX16 PEX19 PEX3 PEX6 PFAS PFDN1 PFDN2 PFDN5 PFKL PFKM PFN1 PGAM5 PGD PGF PGGT1B PGP PGRMC2 PGS1 PHAF1
PHB1 PHB2 PHC3 PHF14 PHF20 PHF20L1 PHF23 PHF3 PHF5A PHF6 PHF7 PHLDA1 PHLDA3 PHLDB2 PHLPP1 PHPT1 PHRF1 PHTF2 PI4K2A PI4K2B PI4KB PIAS3 PIEZO1 PIEZO2 PIGB
PIGC PIGF PIGL PIGM PIGN PIGQ PIGW PIH1D2 PIK3C2A PIK3C3 PIK3R2 PIMREG PIN1 PIN4 PIP4P1 PIP4P2 PIP5K1A PITHD1 PITPNA PJA2 PKD1 PKD2 PKIA PKIG PKM
PKP1 PLAA PLAGL2 PLCB3 PLCD3 PLCL2 PLD3 PLEC PLEKHA2 PLEKHA3 PLEKHA4 PLEKHF1 PLEKHG5 PLEKHH2 PLEKHH3 PLEKHJ1 PLEKHM1 PLEKHO2 PLIN2 PLK1 PLK2 PLP2 PLPBP PLPP1 PLPP2
PLRG1 PLXNA2 PLXNB2 PML PMM2 PMPCA PMPCB PMS2 PMVK PNKD PNN PNO1 PNPT1 PNRC2 POFUT1 POFUT2 POFUT4 POGLUT2 POGZ POLB POLDIP2 POLDIP3 POLH POLK POLN
POLR1A POLR1B POLR1C POLR1D POLR1F POLR1H POLR1HASP POLR2A POLR2B POLR2C POLR2D POLR2E POLR2F POLR2G POLR2H POLR2I POLR2J POLR2K POLR2L POLR2M POLR3A POLR3C POLR3F POLR3H POLR3K
POM121 POMP POP4 POPDC1 POPDC3 POR POU2F1 PPA1 PPAN PPARD PPFIA1 PPHLN1 PPIA PPIB PPIC PPID PPIE PPIG PPIL1 PPIL2 PPIL3 PPIL4 PPM1D PPM1G PPME1
PPP1CA PPP1R10 PPP1R11 PPP1R12B PPP1R14B PPP1R15A PPP1R15B PPP1R16A PPP1R37 PPP1R7 PPP1R8 PPP2CB PPP2R1B PPP2R2D PPP2R3A PPP2R3C PPP2R5D PPP4C PPP4R2 PPP4R3B PPP5C PPTC7 PPWD1 PQBP1 PRAG1
PRAMEF8 PRC1 PRCC PRDM15 PRDM4 PRDX1 PRDX3 PRDX5 PREB PRELID1 PRELID3B PRKAB2 PRKACB PRKAG1 PRKCA PRKCI PRKCSH PRKD3 PRKRIP1 PRMT5 PRMT6 PRMT7 PRNP PRORP PROSER1
PRPF18 PRPF19 PRPF3 PRPF31 PRPF38A PRPF4 PRPF6 PRPF8 PRPSAP1 PRPSAP2 PRR11 PRR13 PRR14L PRR3 PSAP PSEN1 PSENEN PSIP1 PSKH1 PSMA1 PSMA2 PSMA3 PSMA4 PSMA5 PSMA6
PSMA7 PSMB2 PSMB3 PSMB4 PSMB5 PSMB6 PSMB7 PSMC1 PSMC2 PSMC3 PSMC4 PSMC5 PSMC6 PSMD1 PSMD11 PSMD13 PSMD2 PSMD3 PSMD4 PSMD5 PSMD6 PSMD7 PSMD8 PSMD9 PSME2
PSME3 PSME3IP1 PSMG2 PSMG3 PSMG4 PSPC1 PSPH PTAR1 PTBP3 PTCD1 PTCD2 PTCD3 PTDSS1 PTGER4 PTGES3L PTGIS PTGR2 PTGS1 PTGS2 PTK2 PTMA PTMS PTOV1 PTP4A1 PTPA
PTPN1 PTPN11 PTPN14 PTPN21 PTPN23 PTPN4 PTPN9 PTPRG PTPRK PTPRS PTRHD1 PTTG1IP PUM2 PUM3 PURA PUS1 PUS10 PUS3 PUS7 PUSL1 PVR PWP1 PWP2 PWWP2A PXN
PYCR2 PYCR3 PYGO2 PYM1 PYROXD1 QARS QPCTL QSER1 QTRT2 R3HDM4 RAB11B RAB11FIP3 RAB12 RAB18 RAB1B RAB21 RAB22A RAB23 RAB24 RAB2A RAB2B RAB30 RAB35 RAB3GAP1 RAB3GAP2
RAB40C RAB5B RAB5C RAB5IF RAB8A RAB9A RABEP1 RABGAP1 RABIF RABL3 RABL6 RAC1 RACK1 RAD1 RAD17 RAD18 RAD21 RAD23A RAD52 RAD54L2 RAD9A RAD9B RAE1 RALA RALGAPB
RAMAC RAN RANBP1 RANBP10 RANGAP1 RAP1GDS1 RAP2A RAPGEF6 RAPH1 RAPSN RARA RARG RARS1 RARS2 RASAL2 RASSF3 RAVER1 RB1CC1 RBBP6 RBBP7 RBCK1 RBIS RBL1 RBL2 RBM10
RBM12 RBM12B RBM15 RBM15B RBM17 RBM18 RBM20 RBM22 RBM25 RBM27 RBM28 RBM3 RBM34 RBM38 RBM4 RBM45 RBM5 RBM6 RBM7 RBM8A RBMS1 RBMX RBMXL1 RBSN RBX1
RCC1L RCHY1 RCOR1 RCOR2 RDH10 RDH13 RDH14 RECQL RECQL4 RECQL5 REEP3 REL RELA RELCH RELL2 REM1 REPIN1 RER1 RERE REST RETREG3 REV1 REXO1 REXO2 REXO4
RFC1 RFC2 RFC3 RFC4 RFNG RFTN2 RFWD3 RFX1 RFX3 RFX7 RFXANK RHBDD2 RHBDF1 RHNO1 RHOA RHOB RHOC RHOD RHOQ RHOT2 RIC8A RIMOC1 RIN1 RIN3 RIOK1
RIOK3 RIOX1 RIOX2 RIPK1 RIT1 RITA1 RLF RLIM RMDN1 RMI1 RMND5A RMP64 RNASEK RND3 RNF111 RNF115 RNF121 RNF126 RNF13 RNF138 RNF139 RNF14 RNF141 RNF145 RNF150
RNF151 RNF166 RNF167 RNF168 RNF169 RNF181 RNF185 RNF187 RNF214 RNF24 RNF25 RNF31 RNF40 RNF41 RNF6 RNF7 RNMT RNU12 RO60 RPA1 RPA2 RPA3 RPAIN RPAP3 RPE
RPF2 RPL10 RPL10A RPL11 RPL12 RPL13 RPL13A RPL14 RPL15 RPL17 RPL18 RPL18A RPL19 RPL21 RPL22 RPL22L1 RPL23 RPL23A RPL24 RPL26 RPL27 RPL27A RPL28 RPL29 RPL3
RPL31 RPL32 RPL34 RPL35 RPL35A RPL36 RPL36AL RPL37 RPL37A RPL39 RPL4 RPL41 RPL5 RPL6 RPL7 RPL7A RPL7L1 RPL8 RPL9 RPLP0 RPLP1 RPLP2 RPN1 RPN2 RPP14
RPP30 RPRD1A RPRD2 RPS10 RPS11 RPS12 RPS13 RPS14 RPS15 RPS16 RPS17 RPS18 RPS19 RPS19BP1 RPS2 RPS20 RPS21 RPS23 RPS24 RPS25 RPS26 RPS27 RPS27A RPS27L RPS28
RPS29 RPS3 RPS3A RPS4X RPS5 RPS6 RPS6KB1 RPS6KB2 RPS7 RPS8 RPS9 RPSA RPUSD4 RRAGA RRAGC RRM1 RRM2 RRN3 RRP1 RRP12 RRP15 RRP36 RRP7A RRP8 RSBN1L
RSL1D1 RSL24D1 RSPRY1 RSRC1 RSRC2 RSU1 RTCA RTCB RTF2 RTN3 RUBCN RUNDC1 RUNX1 RUNX2 RUVBL1 RUVBL2 RWDD4 RXRA RXRB RYK S100A11 S100A4 S100A6 S1PR2 S1PR3
SAE1 SAMM50 SAP18 SAP30BP SARAF SARNP SART1 SASS6 SAT1 SAXO2 SBDS SBNO2 SC5D SCAF1 SCAF8 SCAMP2 SCAMP4 SCARNA13 SCD SCFD1 SCO1 SCPEP1 SCRIB SCRN3 SCX
SCYL1 SCYL2 SDAD1 SDC2 SDC4 SDCCAG8 SDE2 SDF2 SDF4 SDHA SDHAF2 SDHB SDHC SDHD SEC11A SEC13 SEC16A SEC23A SEC23B SEC24B SEC24C SEC24D SEC61A1 SEC61A2 SEC61B
SEC61G SECISBP2 SECISBP2L SEL1L SELENOH SELENOK SELENOO SELENOT SELENOW SEMA3E SEMA4B SEMA6A SENP1 SENP2 SENP3 SENP5 SENP6 SENP8 SEPHS1 SEPTIN10 SEPTIN5 SERAC1 SERF2 SERINC4 SERP1
SERPINB6 SERPINE1 SERPINF1 SERTAD1 SERTAD2 SERTAD3 SESN2 SESTD1 SETD1A SETD3 SETX SF3A1 SF3A2 SF3A3 SF3B1 SF3B2 SF3B4 SF3B5 SF3B6 SFR1 SFSWAP SFT2D1 SFT2D2 SFXN1 SGCB
SGO1 SGPP1 SGSM2 SGTA SH2B3 SH3BGRL SH3BP2 SH3BP5L SH3GLB1 SH3KBP1 SH3PXD2A SH3YL1 SHARPIN SHC1 SHCBP1 SHLD2 SHMT2 SHOC2 SHPRH SIAH1 SIDT2 SIGMAR1 SIK1 SIK2 SIK3
SIL1 SINHCAF SIPA1L1 SIPA1L3 SIRAL1 SIRT3 SIRT7 SIVA1 SKA2 SKA3 SKIC3 SKIC8 SKP2 SLAIN2 SLBP SLC10A7 SLC11A2 SLC12A4 SLC12A6 SLC12A7 SLC16A1 SLC18A1 SLC19A2 SLC1A4 SLC1A5
SLC20A1 SLC23A2 SLC25A11 SLC25A17 SLC25A25 SLC25A29 SLC25A3 SLC25A30 SLC25A32 SLC25A36 SLC25A39 SLC25A4 SLC25A40 SLC25A44 SLC25A46 SLC25A51 SLC30A1 SLC30A5 SLC30A6 SLC30A7 SLC30A9 SLC31A1 SLC33A1 SLC35A2 SLC35A3
SLC35A4 SLC35A5 SLC35B1 SLC35B2 SLC35B3 SLC35B4 SLC35E1 SLC35E2A SLC35E3 SLC35E4 SLC35F6 SLC38A10 SLC38A6 SLC39A1 SLC39A14 SLC39A6 SLC39A7 SLC39A9 SLC3A2 SLC41A2 SLC44A1 SLC44A2 SLC4A1AP SLC4A2 SLC4A7
SLC5A3 SLC61A1 SLC6A6 SLC71A1 SLC71A2 SLC7A1 SLC7A5 SLC7A6 SLC7A6OS SLC9A1 SLC9A5 SLC9A9 SLF2 SLIRP SLK SLMAP SLTM SLU7 SLX4 SLX4IP SLX9 SMAD2 SMAD7 SMAP1 SMAP2
SMARCA4 SMARCAD1 SMARCAL1 SMARCC1 SMARCC2 SMARCD1 SMARCD2 SMC1A SMC2 SMC3 SMC5 SMCR8 SMDT1 SMG1 SMG6 SMG8 SMG9 SMIM12 SMIM14 SMIM15 SMIM18 SMIM7 SMNDC1 SMO SMPD4
SMTN SMU1 SMUG1 SMYD2 SMYD4 SMYD5 SNAI1 SNAI2 SNAP23 SNAPC1 SNF8 SNHG1 SNHG10 SNHG12 SNHG3 SNHG5 SNHG6 SNHG7 SNHG8 SNHG9 SNIP1 SNORA16A SNORA17A SNORA17B SNORA21
SNORA24 SNORA26 SNORA28 SNORA2B SNORA2C SNORA31 SNORA33 SNORA3A SNORA41 SNORA44 SNORA47 SNORA52 SNORA61 SNORA62 SNORA64 SNORA65 SNORA68 SNORA69 SNORA70 SNORA74A SNORA78 SNORA7A SNORA81 SNORD100 SNORD110
SNORD111 SNORD12 SNORD15A SNORD15B SNORD17 SNORD19 SNORD1A SNORD1B SNORD1C SNORD2 SNORD22 SNORD32A SNORD33 SNORD34 SNORD35A SNORD35B SNORD37 SNORD38A SNORD42A SNORD42B SNORD43 SNORD45B SNORD45C SNORD47 SNORD49A
SNORD49B SNORD4A SNORD52 SNORD55 SNORD58B SNORD61 SNORD65 SNORD68 SNORD7 SNORD70 SNORD72 SNORD73A SNORD73B SNORD82 SNORD83B SNORD87 SNORD92 SNORD93 SNORD95 SNORD96A SNORD99 SNRNP200 SNRNP27 SNRNP40 SNRPA
SNRPB SNRPB2 SNRPC SNRPD1 SNRPD2 SNRPD3 SNRPE SNRPF SNRPG SNU13 SNW1 SNX1 SNX12 SNX13 SNX17 SNX19 SNX2 SNX27 SNX3 SNX33 SNX4 SNX6 SNX9 SOCS3 SOCS4
SOCS5 SOCS6 SOD1 SON SOS2 SOWAHC SOX9 SPACA6 SPAG5 SPAG7 SPAG9 SPARC SPART SPATA33 SPATS2 SPC24 SPC25 SPCS1 SPCS2 SPCS3 SPDL1 SPECC1 SPECC1L SPEN SPG7
SPHK2 SPINDOC SPIRE1 SPOP SPOPL SPP1 SPPL2B SPRTN SPRY2 SPRYD3 SPSB1 SPTLC2 SPTSSA SPTY2D1 SQSTM1 SRA1 SRD5A1 SREK1IP1 SRF SRFBP1 SRL SRM SRP14 SRP19 SRP68
SRP72 SRPK1 SRPK2 SRPRA SRR SRRM2 SRRT SRSF11 SRSF2 SRSF3 SRSF5 SRSF6 SRSF9 SS18L1 SS18L2 SSBP1 SSBP3 SSH2 SSNA1 SSR1 SSR2 SSR4 SSRP1 ST3GAL1 ST3GAL3
ST3GAL4 ST6GALNAC4 ST7L STAC2 STAM STAM2 STARD3 STARD6 STARD7 STAT2 STAT3 STBD1 STEAP2 STIL STK11 STK16 STK24 STK36 STK38 STK4 STMN1 STON1 STRADA STRADB STRAP
STRN STRN3 STT3A STUB1 STX11 STX12 STX16 STX18 STX5 STX7 STXBP4 STXBP5 STYXL2 SUB1 SUCLA2 SUFU SUGP1 SUGT1 SUMF2 SUMO1 SUMO2 SUMO3 SUN1 SUN2 SUPT16H
SUPT5H SUPT6H SUPT7L SUPV3L1 SURF1 SURF2 SURF6 SUV39H1 SUV39H2 SUZ12 SWI5 SWT1 SYAP1 SYDE1 SYF2 SYMPK SYNC SYNCRIP SYNJ2 SYNJ2BP SYPL1 SYS1 SYT13 SYVN1 SZRD1
SZT2 TACC3 TACO1 TADA2A TAF1 TAF11 TAF1D TAF2 TAF3 TAF5 TAF5L TAF6 TAF7 TAF9 TAFAZZIN TAGLN2 TANC1 TANC2 TAOK2 TAPT1 TARBP2 TARDBP TASOR TASP1 TATDN1
TATDN2 TATDN3 TAX1BP1 TAX1BP3 TBC1D10B TBC1D15 TBC1D22A TBC1D23 TBC1D25 TBC1D8B TBCB TBCC TBCCD1 TBCD TBCE TBCK TBL2 TBL3 TBP TBX18 TCAF1 TCF25 TCF3 TCIRG1 TCOF1
TCP1 TCTA TDG TECPR2 TECR TEFM TEN1 TENT2 TENT4A TENT4B TERF1 TERF2 TERF2IP TES TEX10 TEX261 TEX30 TFAM TFB2M TFDP1 TFG TFIP11 TFPT TFRC TGDS
TGFB1 TGFB1I1 TGFB3 TGFBR2 TGFBRAP1 TGIF1 TGOLN2 TGS1 THADA THAP1 THAP11 THAP12 THAP3 THAP4 THAP6 THBS1 THOC1 THOC2 THOC3 THOC6 THOC7 THOP1 THUMPD1 THUMPD3 TIA1
TIAM2 TIGD5 TIMM10B TIMM13 TIMM17A TIMM17B TIMM22 TIMM23 TIMM29 TIMM44 TIMM50 TIMM8B TIMM9 TIMMDC1 TIMP1 TIMP3 TIPIN TIPRL TJAP1 TLE3 TLE5 TLK2 TLN1 TLNRD1 TM2D2
TM9SF1 TM9SF3 TM9SF4 TMA16 TMA7 TMBIM4 TMCC1 TMCC3 TMCO1 TMED10 TMED2 TMED4 TMED5 TMED7 TMED9 TMEM115 TMEM116 TMEM127 TMEM129 TMEM131 TMEM132A TMEM134 TMEM138 TMEM147 TMEM161A
TMEM161B TMEM165 TMEM167A TMEM186 TMEM198B TMEM201 TMEM203 TMEM208 TMEM214 TMEM222 TMEM223 TMEM234 TMEM240 TMEM245 TMEM258 TMEM263 TMEM33 TMEM38B TMEM43 TMEM50A TMEM59 TMEM60 TMEM63A TMEM63B TMEM65
TMEM68 TMEM69 TMEM70 TMEM80 TMEM87A TMEM87B TMEM95 TMEM97 TMF1 TMPPE TMSB10 TMSB4X TMTC3 TMX1 TMX2 TMX3 TNC TNFAIP1 TNFAIP2 TNFRSF1A TNFRSF1B TNK2 TNKS TNKS2 TNNC1
TNNT2 TNRC18 TNS2 TOB1 TOB2 TOE1 TOGARAM1 TOM1 TOMM20 TOMM22 TOMM34 TOMM40 TOMM5 TOMM6 TOMM7 TOP3A TOP3B TOPBP1 TOPORS TOR1A TOR1AIP1 TOR1AIP2 TOR1B TOX4 TP53
TP53BP1 TP53BP2 TP53INP2 TP53RK TPCN1 TPD52L2 TPGS1 TPI1 TPM2 TPM4 TPR TPRKB TPST2 TPT1 TRAF2 TRAF3 TRAF4 TRAF5 TRAF6 TRAF7 TRAIP TRAK2 TRAM1 TRAP1 TRAPPC1
TRAPPC10 TRAPPC11 TRAPPC12 TRAPPC13 TRAPPC3 TRAPPC4 TRAPPC5 TRAPPC6B TRAPPC8 TRIAP1 TRIB1 TRIM11 TRIM16 TRIM23 TRIM27 TRIM3 TRIM32 TRIM33 TRIM37 TRIM39 TRIM46 TRIM55 TRIM8 TRIO TRIP10
TRIP11 TRIP6 TRMT1 TRMT10C TRMT11 TRMT112 TRMT1L TRMT5 TRMT6 TRMT61A TRMT61B TRNT1 TROAP TRPC2 TRRAP TRUB2 TSC1 TSC22D1 TSC22D2 TSC22D4 TSEN2 TSHZ3 TSLIG2 TSLIG3A TSN
TSNAX TSNAXIP1 TSPAN14 TSPAN3 TSPAN31 TSPAN4 TSPAN5 TSPO TSPYL1 TSPYL2 TSR1 TSSC4 TSSK6 TSTD2 TTC1 TTC13 TTC14 TTC17 TTC23 TTC27 TTC4 TTC9C TTI2 TTK TTL
TTLL12 TTLL4 TTLL5 TTPAL TTYH2 TUBA1A TUBA1B TUBA4A TUBB TUBB2A TUBB2B TUBB4B TUBD1 TUBG1 TUBGCP3 TUBGCP4 TUBGCP5 TULP3 TUSC3 TUT1 TVP23B TWF1 TWIST2 TWNK TXLNA
TXN2 TXNDC11 TXNDC12 TXNDC17 TXNDC5 TXNDC9 TXNL4B TXNRD2 TYMS TYW2 TYW5 U2AF1 U2AF1L4 U2AF2 UBA2 UBA5 UBA52 UBAC1 UBALD1 UBAP1 UBB UBC UBE2C UBE2G2 UBE2J2
UBE2K UBE2L3 UBE2M UBE2Q1 UBE2S UBE2V1 UBE2V2 UBE3B UBE3C UBE4A UBE4B UBFD1 UBIAD1 UBL5 UBN1 UBOX5 UBQLN1 UBQLN4 UBR1 UBR2 UBR3 UBR4 UBR5 UBR7 UBTD1
UBTD2 UBXN1 UBXN4 UCHL5 UFC1 UFD1 UFM1 UGGT1 UHMK1 UHRF1 UMPS UNC50 UNK UNKL UPF2 UQCC1 UQCC2 UQCC4 UQCC5 UQCR10 UQCR11 UQCRB UQCRC1 UQCRC2 UQCRFS1
UQCRH UQCRQ URB2 URM1 UROS USB1 USF1 USF3 USO1 USP12 USP19 USP21 USP22 USP24 USP25 USP3 USP32 USP33 USP36 USP39 USP4 USP5 USP53 USP6NL USP8
UST UTP11 UTP15 UTP18 UTP20 UTP23 UTP25 UTP3 UTP4 UTRN VAC14 VAMP2 VAMP3 VAMP4 VAMP5 VANGL1 VAPA VASP VCAN VCF1 VCPKMT VEGFA VEGFC VEZT VGLL3
VHL VIPAS39 VIRMA VKORC1L1 VMA12 VMA21 VMA22 VMAC VPS11 VPS13B VPS13D VPS16 VPS18 VPS26A VPS26B VPS29 VPS35 VPS35L VPS36 VPS37A VPS37B VPS37C VPS41 VPS45 VPS50
VPS51 VPS52 VPS53 VPS54 VPS72 VPS9D1 VRK1 VTA1 VTI1A VTI1B WAC WARS1 WASF1 WASF2 WASHC4 WASHC5 WASL WBP11 WBP1L WBP2 WDCP WDFY1 WDFY2 WDFY3 WDHD1
WDR11 WDR12 WDR20 WDR25 WDR36 WDR4 WDR45 WDR48 WDR5 WDR53 WDR59 WDR5B WDR70 WDR74 WDR75 WDR76 WDR77 WDR89 WEE1 WIPF1 WIPF2 WIPI1 WIPI2 WNK1 WRAP53
WTAP XAB2 XBP1 XPA XPC XPNPEP1 XPNPEP3 XPO1 XPO5 XPO6 XPO7 XRCC3 XRCC4 XRCC5 XRCC6 XRN1 XRN2 XRRA1 XTBD1 YAE1 YARS2 YBX1 YEATS4 YIPF2 YIPF3
YIPF4 YIPF5 YJU2B YKT6 YME1L1 YOD1 YPEL5 YRDC YTHDC1 YTHDF1 YTHDF3 YWHAE ZBTB1 ZBTB14 ZBTB17 ZBTB24 ZBTB25 ZBTB26 ZBTB34 ZBTB37 ZBTB39 ZBTB43 ZBTB44 ZBTB49 ZBTB6
ZBTB9 ZC3H10 ZC3H12C ZC3H13 ZC3H18 ZC3H3 ZC3H4 ZC3H7B ZC3HAV1 ZCCHC10 ZCCHC17 ZCCHC2 ZCCHC24 ZCCHC4 ZCCHC7 ZCCHC8 ZCCHC9 ZCRB1 ZDHHC13 ZDHHC16 ZDHHC20 ZDHHC21 ZDHHC3 ZDHHC5 ZDHHC6
ZDHHC7 ZDHHC8 ZEB2 ZFAND2A ZFAND6 ZFC3H1 ZFHX3 ZFHX4 ZFP36 ZFP36L1 ZFP41 ZFP62 ZFP90 ZFPL1 ZFTA ZFYVE1 ZFYVE19 ZFYVE21 ZHX3 ZIK1 ZKSCAN3 ZKSCAN8 ZMAT2 ZMAT5 ZMIZ1
ZMYM2 ZMYM4 ZMYM5 ZMYND8 ZNF106 ZNF12 ZNF142 ZNF143 ZNF148 ZNF175 ZNF18 ZNF189 ZNF22 ZNF236 ZNF24 ZNF25 ZNF250 ZNF260 ZNF266 ZNF267 ZNF276 ZNF280D ZNF282 ZNF292 ZNF3
ZNF317 ZNF319 ZNF322 ZNF335 ZNF384 ZNF397 ZNF407 ZNF408 ZNF410 ZNF445 ZNF451 ZNF462 ZNF48 ZNF507 ZNF512 ZNF513 ZNF516 ZNF519 ZNF546 ZNF560 ZNF565 ZNF574 ZNF592 ZNF606 ZNF608
ZNF613 ZNF628 ZNF638 ZNF644 ZNF646 ZNF664 ZNF665 ZNF668 ZNF672 ZNF689 ZNF697 ZNF7 ZNF703 ZNF707 ZNF746 ZNF770 ZNF771 ZNF777 ZNF787 ZNF799 ZNF830 ZNF865 ZNF878 ZNFX1 ZNHIT3
ZNHIT6 ZNRD2 ZNRF2 ZRANB1 ZSCAN25 ZSCAN26 ZSCAN29 ZSWIM3 ZSWIM6 ZSWIM8 ZUP1 ZW10 ZWILCH ZXDC ZZEF1 ZZZ3
